Organism: Homo sapiens
Source: DSigDB
Evidence: approved drug, PubChem bioassay activity

Targets (1):
- PDE3A (phosphodiesterase 3A)

Compound: Milrinone lactate
